CHST11 (Homo sapiens): relations recorded in curated interaction databases

CHST11 interacts with ANXA6 (IntAct/BioGRID) [PMID 30021884]; CHRNB2 (BioGRID) [PMID 33961781]; HLA-DPA1 (IntAct/BioGRID) [PMID 26186194, 28514442]; HNRNPH1 (BioGRID) [PMID 26760575]; HNRNPL (BioGRID) [PMID 28611215]; NRSN1 (BioGRID) [PMID 33961781]; SCN4A (BioGRID) [PMID 33961781]; SDF4 (IntAct/BioGRID) [PMID 26186194, 28514442, 33961781]; SLC2A12 (IntAct/BioGRID) [PMID 28514442]; TMEM59 (BioGRID) [PMID 33961781]; TRIM25 (BioGRID) [PMID 29117863]; VIRMA (BioGRID) [PMID 29507755]; YWHAE (BioGRID) [PMID 16260042].